Organism: Saccharomyces cerevisiae S288C
Source: Gene Ontology annotations
Aspect: biological process
Evidence codes: IDA direct assay; IEA electronic annotation; IGI genetic interaction; IMP mutant phenotype

Genes annotated directly (2):
- ATG42 (carboxypeptidase C): involved in, IGI with PRC1 PMID:17408619; IEA
- PRC1 (carboxypeptidase C PRC1): involved in, IDA PMID:17408619; IMP PMID:17408619; IEA

GO term: phytochelatin biosynthetic process
The chemical reactions and pathways resulting in the formation of phytochelatins, any of a group of peptides that bind metals (Cd, Zn, Cu, Pb, Hg) in thiolate coordination complexes. The structure is of the type (gamma-glutamyl-cysteinyl)n-glycine, where n is 2 to 11.
Identifier: GO:0046938
Synonyms: phytochelatin anabolism; phytochelatin biosynthesis; phytochelatin formation; phytochelatin synthesis
Parent terms: is a biosynthetic process; is a phytochelatin metabolic process
